# Brain_Bray09_31genes

Organism: Homo sapiens
Source: GeneSigDB
Tissue: Brain
Study organism: Human
Platform: miRNA Array
Source paper: PMID 19924232, TableS31

Table S3 MiRNAs With Expression Levels Correlating to Genomic Imbalances in neuroblastoma

Genes (29):
- MIR324 (microRNA 324)
- MIR423 (microRNA 423)
- MIR34A (microRNA 34a)
- MIR148B (microRNA 148b)
- MIR17 (microRNA 17)
- MIR328 (microRNA 328)
- MIR632 (microRNA 632)
- MIR125B1 (microRNA 125b-1)
- MIR371A (microRNA 371a)
- MIR100 (microRNA 100)
- MIR139 (microRNA 139)
- MIR30E (microRNA 30e)
- MIR15B (microRNA 15b)
- MIR16-2 (microRNA 16-2)
- MIR130B (microRNA 130b)
- MIR7-2 (microRNA 7-2)
- MIR191 (microRNA 191)
- MIR192 (microRNA 192)
- MIR548D2 (microRNA 548d-2)
- MIR29C (microRNA 29c)
- MIR26A2 (microRNA 26a-2)
- MIR34B (microRNA 34b)
- MIR345 (microRNA 345)
- MIR10A (microRNA 10a)
- MIR331 (microRNA 331)
- MIR30C1 (microRNA 30c-1)
- MIR628 (microRNA 628)
- MIR186 (microRNA 186)
- MIR616 (microRNA 616)
